Organism: Drosophila melanogaster
Source: Gene Ontology annotations
Aspect: molecular function
Evidence codes: ISS sequence or structural similarity

Genes annotated directly (1):
- CG12746 (uncharacterized protein): enables, ISS

GO term: diacylglycerol diphosphate phosphatase activity
Catalysis of the reaction: a 1,2-diacyl-sn-glycerol 3-diphosphate + H2O = a 1,2-diacyl-sn-glycerol 3-phosphate + phosphate.
Identifier: GO:0000810
Synonyms: DGPP phosphatase activity; DGPP phosphohydrolase activity; diacylglycerol pyrophosphate phosphatase activity
Parent terms: is a pyrophosphatase activity
